Organism: Homo sapiens
Source: Harmonizome dataset DISEASES Text-mining Gene-Disease Association Evidence Scores
Set type: disease
Association: gene-disease associations from automated text-mining of biomedical literature
Measurement: association by text-mining

Genes (21):
PURB, ELK3, PURA, MAP6, ADSS2, MRS2, AKAP13, CFHR1, CSN2, PLG, NDUFS3, ADSL, SUMF2, TICAM2, HTRA1, CXCL13, RAG2, HPRT1, SERPING1, IL10, ACP3

Gene set: tick-borne relapsing fever
A relapsing fever that is characterized by relapsing or recurring episodes of fever, has_material basis_in Borrelia hermsii, has_material basis_in Borrelia parkeri or has_material basis_in Borrelia duttoni, which are transmitted_by soft ticks (Ornithodoros parkeri and Ornithodoros hermsii). The infection has_symptom tachypnea, has_symptom tachycardia, has_symptom hepatosplenomegaly and has_symptom lymphadenopathy. (Human Disease Ontology, DOID_13036)
